Phenotype: abnormal Wolffian duct topology
Species: Mus musculus
Database: Mouse Genome Informatics, Mammalian Phenotype annotations of single-gene genotypes
Description: aberrant postition of the transient embryonic drainage tubes of the embryonic kidney (mesonephric tubules) that empty into the cloaca and later develop into the ductus deferens in the male
Identifier: MP:0013851
Synonyms: abnormal Gartner's duct topology; abnormal Leydig's duct topology; abnormal mesonephric duct position; abnormal Wollfian duct position
Parent terms: is a abnormal Wolffian duct morphology

Genes whose perturbation gives this phenotype (3):
- Slc25a20 (solute carrier family 25 (mitochondrial carnitine/acylcarnitine translocase), member 20): Slc25a20<tm1a(EUCOMM)Wtsi>/Slc25a20<tm1a(EUCOMM)Wtsi>
- Morc2a (microrchidia 2A): Morc2a<em1(IMPC)Wtsi>/Morc2a<em1(IMPC)Wtsi>
- Polb (polymerase (DNA directed), beta): Polb<tm1a(KOMP)Wtsi>/Polb<tm1a(KOMP)Wtsi>
